embryonic peripheral glial cell 2
Drosophila melanogaster, Alliance of Genome Resources curated wild-type expression

Embryonic peripheral glial cell associated with the segmental nerve (SN). It is located in the transition zone between the CNS and the PNS (exit area), laterally to ePG1 and medially to ePG3. It develops from neuroblast 5-6 (von Hilchen et al., 2008). It divides after embryogenesis and gives rise to up to 30 cells belonging to the perineurial glial sheath (von Hilchen et al., 2013).

Identifier: FBbt:00110105
Synonyms: ePG2
Parent terms: is a exit glial cell; is a ectodermal derivative; is a embryonic peripheral glial cell

Genes expressed here (7):
- bero (belly roll): (embryonic stage 17, RNA in situ) PMID:18077143; (embryonic stage 13, RNA in situ) PMID:18077143; 3 more
- Fie (Fire exit): (embryonic stage 14, in situ reporter) PMID:18077143; (embryonic stage 11, in situ reporter) PMID:18077143; 6 more
- lbe (ladybird early): (embryonic stage 13, immunohistochemistry) PMID:18077143; (embryonic stage 15, immunohistochemistry) PMID:18077143; 5 more
- nej (nejire): (embryonic stage 15, in situ reporter) PMID:21213301
- Ntan1 (N-terminal amidohydrolase 1): (embryonic stage 16, immunohistochemistry) PMID:30002129
- svp (seven up): (embryonic stage 13, in situ reporter) PMID:18077143; (embryonic stage 17, in situ reporter) PMID:18077143; 3 more
- wg (wingless): (embryonic stage 15, in situ reporter) PMID:18077143; (embryonic stage 13, in situ reporter) PMID:18077143; 3 more
